D-mannose binding
Danio rerio, Gene Ontology annotations

Binding to mannose, a monosaccharide hexose, stereoisomeric with glucose, that occurs naturally only in polymerized forms called mannans.

Identifier: GO:0005537
Parent terms: is a monosaccharide binding
Aspect: molecular function
Evidence codes: IBA biological aspect of ancestor; IDA direct assay; IEA electronic annotation; ISS sequence or structural similarity

Genes annotated directly (4):
- aep1 (aerolysin-like protein): enables, IDA PMID:26711430
- colec11 (collectin subfamily member 11): enables, ISS
- lman2 (lectin, mannose binding 2): enables, IBA
- mrc1a (mannose receptor, C type 1a): enables, IEA
